GO0046415 urate metabolic process
Homo sapiens, miEAA, miRWalk GO mature

microRNAs (14):
hsa-miR-1-3p, hsa-miR-10a-5p, hsa-miR-149-5p, hsa-miR-192-5p, hsa-miR-194-5p, hsa-miR-23a-3p, hsa-miR-26b-5p, hsa-mir-328, hsa-miR-328-3p, hsa-miR-335-5p, hsa-miR-378a-5p, hsa-miR-519c-3p, hsa-miR-520h, hsa-miR-548v
